Colaptes rupicola: curated Gene Ontology annotations
Source: UniProt-GOA
Evidence codes: ISS sequence or structural similarity

mitochondrial inner membrane (cellular component, GO:0005743)
- MT-CYB (Cytochrome b): located in, ISS
